post-embryonic camera-type eye development (GO:0031077)
Rattus norvegicus, miEAA, GO Annotations indirect mature

microRNAs (7):
- rno-miR-135a-5p
- rno-miR-146a-5p
- rno-miR-146b-5p
- rno-miR-150-5p
- rno-miR-203a-3p
- rno-miR-29a-3p
- rno-miR-29b-3p
